Organism: Xenopus tropicalis
Source: Alliance of Genome Resources disease annotations
Evidence codes: IEA electronic annotation

Associated genes (1):
- abhd12 (abhydrolase domain containing 12): implicated via orthology, IEA based on ABHD12 (Hsa), Abhd12 (Mmu), abhd12 (Dre)

Disease: PHARC syndrome
A syndrome that is characterized by polyneuropathy, hearing loss, cerebellar ataxia, retinitis pigmentosa and early-onset cataract.
Identifier: DOID:0080181
Synonyms: ABHD12-RELATED CONDITION; ABHD12-RELATED DISORDERS; PHARC; polyneuropathy, hearing loss, ataxia, retinitis pigmentosa, and cataract; polyneuropathy, hearing loss, ataxia, retinitis pigmentosa and cataract (PHARC); polyneyropathy, hearing loss, ataxia, retinitis pigmentosa, and cataract
Parent terms: is a autosomal recessive disease; is a retinitis pigmentosa; is a polyneuropathy; is a syndrome; is a cataract; is a Ataxia
